# ZKSCAN7 (zinc finger with KRAB and SCAN domains 7)

Organism: Homo sapiens
Source: ChEA3 tissue library, upper GI
Content: genes co-expressed with the factor in samples of this tissue

Co-expressed genes (300):
DISC1, PRSS36, CMYA5, AC254788.1, GPR55, ULK4P3, C3P1, RPSA2, SLC6A2, BRS3, SDCBPP2, RP11-328J14.2, RP11-482L11.1, RP11-54D18.2, PRAMEF19, RP11-15B24.5, NRBF2P4, RBM17P3, TRAV39, KIZ, CYP51A1P3, UGT2B4, FBLN1, MANEA, NBPF2P,
POLK, HAUS5, FITM2, RPL34P1, ABCB4, AGAP10P, FXYD6-FXYD2, SLITRK5, CLEC2D, ZDHHC4, MPDU1, CLVS1, RP11-727A23.1, RPL12P16, RP11-506B6.7, RP11-295P9.13, PPIEL, CASP8AP2, RP11-335G20.7, WDTC1, RPL12P23, SCAMP1, CTB-167G5.6, ABHD16A, SLC22A31,
RP11-81A1.3, GAPDHP68, RPS4XP17, BMS1P2, RP11-343C2.7, GS1-124K5.2, RP11-211N8.3, KCNJ13, MMP2, PMPCB, BTF3P4, ELMO1, TNFSF14, ZBTB40, ZBTB46, FOXC1, CD38, CNTNAP1, SLCO5A1, CYB5R2, RP11-6L6.2, MIP, ZNF566, IRF5P1, RP11-475I24.9,
FMNL2, AC098826.5, HEXA, ZNF518A, SYNJ2BP-COX16, BMS1P12, RP11-134G8.6, CAPN3, ENPP7P4, LILRA5, UBXN8, MEF2C, SLC50A1, ZNF626, SARDH, SEPTIN14P19, PSPC1P1, MATN1, RPL23AP64, CH17-13I23.3, MAP2K4P1, CYP4F24P, ALG1L2, RP4-777O23.3, ZNF587P1,
ARIH2, NOP56P1, TUBB8B, ERGIC2, PDXDC2P, RAB27B, CCM2L, LRRN4CL, TRDC, CSPG4P11, PFN1P4, RP1-283E3.4, IDI2, METTL1, PRKG1, RP11-848G14.2, DONSON, XXBAC-B33L19.15, MC1R, RP1-20N18.10, PRIM2, TCAP, LMO7DN, RP3-454G6.2, LIMD2,
PCDHGB4, TRGV4, AQP7, UGT2B7, CACNA1S, FBXL22, RP1-101G11.2, DUT, RPS20P22, SEC16B, C3orf85, TTN, RP1-303A1.1, AC018804.6, RP4-764D2.1, HSFY2, DNM1P51, RP11-184J23.2, MYADML, RP11-303G3.6, RP11-402G3.3, RP11-1305N21.3, RP11-322E11.6, MYBPC1, TMSB4XP6,
SMURF2P1, AC114737.3, RP11-702H23.2, CH17-478G19.2, PPP1R2P1, CTD-2285G11.1, RP11-369J21.13, AP005242.1, CLEC12A, RP11-84A14.6, HHATL, AC003958.1, KRT41P, RP11-58C22.1, SIGLEC22P, AQP2, RP11-23J9.6, TRBV27, GPR79P, CYP2G1P, RP11-1036E20.7, RP11-69H7.2, RP11-96A1.4, ANTXRLP1, RP11-15B24.3,
KCTD21, RP11-141C7.5, ANKRD20A17P, CYP4A26P, DDIT4L, PRSS51, RP11-403I13.9, OR7E28P, PDZK1P1, DEFB109B, UBE2L2, AC007272.3, MT1DP, CLDN34, PGBD4P3, ACOT6, NBPF5P, OOSP1, WHR1B, REG3G, TRGV2, RP11-193F5.4, RNY4P13, RP11-645C24.4, AC004381.8,
DPPA2P4, STRIP1, KRTAP5-2, OR5BT1P, SAA4, RP11-1221G12.2, RP11-885B4.2, RBMY2BP, OR5BK1P, PARP4P3, ORM1, OR6E1P, AGBL1, AC096579.13, ANTXRL, TUBA3E, RBMY2CP, RBMY2DP, RP11-157L3.6, OR7E12P, TRGV1, OR6F1, AC131097.4, KCNB1, IGKJ2,
AL450992.6, LDC1P, RP11-231I13.2, IGKJ1, RP11-392E22.5, AC007389.1, OR52V1P, RP5-1173I20.1, RP3-511B24.5, RSU1P3, AC010642.2, CTD-2547E10.6, BMS1P21, C5orf67, FGL1, RP11-690I21.3, IFITM4P, NUS1P2, AC055876.1, FAM25BP, AC025263.3, IMPA1P1, MYH7, AKR1C8, MYOT,
SNX18P26, TSSK2, RP11-402G3.5, RP11-506K19.1, PARGP1, FOXD1, RP11-119F19.4, RP11-403P17.5, SFTA3, AGAP13P, DUXAP9, MRPS6P2, OR8T1P, RP11-100G15.12, OR1H1P, XXBAC-BPG32J3.20, SAA2-SAA4, TSSK1B, RP11-23J9.7, CCPG1, PCBP2P1, CYP4F25P, AC144568.4, FAM238A, GRIFIN,
IGHGP, HCG22, RP11-274B21.13, UBE2Q2P11, UMOD, RP13-210D15.4, RP11-132M7.2, MED28P7, RP11-404P21.9, RP11-12A20.11, NUP210P3, RP11-403F21.4, ADAM21, DPYS, SERTM2, RP11-119D9.4, FAM90A12, TPBGL, UBE2L4, FRG2KP, RP11-50E11.2, BP-2171C21.2, BMS1P7, PKD1L3, TSPAN5
